# Red cell aplasia-microcephaly-seizure-developmental delay syndrome

Organism: Homo sapiens
Source: Orphanet rare diseases and associated genes

Associated genes (1):
- TP53 (tumor protein p53): disease-causing germline mutation(s), PMID:30146126

Identifier: ORPHA:726036
Parent terms: is a Rare syndromic intellectual disability without multiple congenital anomalies/dysmorphic syndrome; is a Rare constitutional aplastic anemia; is a Inherited bone marrow failure disorder with immune defect
